actomyosin contractile ring assembly actin filament organization
Macaca mulatta, Gene Ontology annotations

An actin filament organization process that contributes to actomyosin contractile ring assembly during cytokinesis.

Identifier: GO:2000689
Synonyms: actin filament organisation of contractile ring assembly; actin filament organisation of cytokinesis, actomyosin contractile ring assembly; actin filament organization involved in cytokinetic actomyosin contractile ring assembly; actin filament organization of contractile ring assembly; actin filament organization of cytokinesis, actomyosin contractile ring assembly
Parent terms: is a actin filament organization; is a cell cycle process; part of actomyosin contractile ring assembly
Child terms with annotated genes: mitotic actomyosin contractile ring assembly actin filament organization (3)
Aspect: biological process
Evidence codes: IEA electronic annotation

Genes annotated directly (1):
- PLEC (plectin): involved in, IEA

Further genes annotated to more specific terms (3):
- IQGAP1 (IQ motif containing GTPase activating protein 1)
- IQGAP2 (IQ motif containing GTPase activating protein 2)
- IQGAP3 (IQ motif containing GTPase activating protein 3)
